Organism: Xenopus tropicalis
Source: Gene Ontology annotations
Aspect: cellular component
Evidence codes: IBA biological aspect of ancestor; IEA electronic annotation

Genes annotated directly (3):
- cct8 (chaperonin containing TCP1 subunit 8): part of, IBA
- tcp1: part of, IBA
- cct6a (chaperonin containing TCP1 subunit 6A): part of, IBA

Genes annotated directly: part of, IEA; IBA (5):
cct7, cct4, cct3, cct2, cct5

GO term: chaperonin-containing T-complex
A multisubunit ring-shaped complex that mediates protein folding in the cytosol without a cofactor.
Identifier: GO:0005832
Synonyms: CCT particle; TriC
Parent terms: is a protein folding chaperone complex; part of cytosol
